# negative regulation of myoblast differentiation

Organism: Canis lupus familiaris
Source: Gene Ontology annotations
Aspect: biological process
Evidence codes: IEA electronic annotation; ISS sequence or structural similarity

Any process that stops, prevents, or reduces the frequency, rate or extent of myoblast differentiation. A myoblast is a mononucleate cell type that, by fusion with other myoblasts, gives rise to the myotubes that eventually develop into skeletal muscle fibers.

Genes annotated directly (2):
- SOX9 (SRY-box transcription factor 9): involved in, ISS
- TGFB1 (transforming growth factor beta 1): involved in, IEA; ISS

Genes annotated directly: involved in, IEA (9):
ANKRD2, DDIT3, ID3, LOC102152602, MSTN, NOTCH1, SOX4, SRA1, TMEM182

Further genes annotated to more specific terms (1):
PRICKLE1

Identifier: GO:0045662
Synonyms: down regulation of myoblast differentiation; down-regulation of myoblast differentiation; downregulation of myoblast differentiation
Parent terms: is a negative regulation of cell differentiation; is a regulation of myoblast differentiation
Regulates: negatively regulates myoblast differentiation
Child terms with annotated genes: negative regulation of cardiac muscle cell myoblast differentiation (1)
